gga-miR-103-3p
Gallus gallus, miRDB v6.0

Method: targets predicted by MirTarget, scored from 50 to 100; a score above 80 is most likely real

Predicted targets, score 80 to 90 (151):
ALS2L, AMPH, ANKS1B, AOX1, AREL1, ARHGAP29, ARPC5L, ASB10, BCL11A, C1QTNF4, C5orf15, CACUL1, CBP7E1, CBP7H1, CCNF, CD44, CDADC1, CDK6, CEP85L, CH25H, CHCHD3, CLPX, CNNM2, CNTN1, COBLL1,
COL22A1, CREB1, CSNK1A1, DHRS7B, DLG5, DLL1, DOC2B, DYNLT3, ECD, EDIL3, EEA1, EIF4E3, ENDOD1, ENTREP1, ERICH5, FAM126B, FAM168B, FAM60A, FGF7, FRA10AC1, GGA3, GINS3, GNB1L, GPRC6A, GRPEL1,
HLCS, IFFO2, IGSF9B, IL18, ING3, IRS4, JADE2, KDM7A, KIF26A, KLF12, KLHDC8A, KSR1, LATS2, LCOR, LOC422426, LRRTM1, LYPD1, MB21D2, MBNL1, MTMR10, MTMR4, MYBL1, MYLK, MYO1E, NAGPA,
NOL10, NOS2, NOX3, NPAS2, NT5DC3, NUB1, PDE3B, PDHX, PIK3R1, PNISR, PNPLA2, PPM1H, PPP2R5C, PREX1, PRSS23, PSD3, RAB40B, RALYL, RASSF8, RESF1, RNF5, ROCK2, RORA, RPS6KA3, RREB1,
RRN3, RUFY2, RUFY3, SALL1, SCN2A, SCYL2, SEMA6A, SHB, SLC15A4, SLC25A37, SLC35A3, SLC40A1, SLC45A4, SLC9A7, SLITRK1, SMARCA1, SPATA13, SPATA2, SRGAP1, ST3GAL2, STAG1, SURF4, TGFBR3, TIMM22, TJP1,
TMEM106B, TMEM62, TMEM63A, TOMM34, TRIM23, TSLIG3A, TSPAN6, TTBK2, TTL, UBE2J2, UBE2W, UBE4B, UBP1, UBXN7, UGCG, USP54, VAV3, WAPL, WASF3, WASHC4, WDR33, WDR89, ZIC1, ZMAT4, ZNF292,
ZNF385B

Predicted targets, score 90 to 100 (109):
- L3MBTL3 (L3MBTL histone methyl-lysine binding protein 3)
- UBR3 (ubiquitin protein ligase E3 component n-recognin 3 (putative))
- BCLAF3 (BCLAF1 and THRAP3 family member 3)
- DHRS13 (dehydrogenase/reductase 13)
- CHD1 (chromodomain helicase DNA binding protein 1Z)
- AADACL3C (arylacetamide deacetylase like 3C)
- MAPK8 (mitogen-activated protein kinase 8)
- HOXA7 (homeobox A7)
- PHC3 (polyhomeotic homolog 3)
- RNF38 (ring finger protein 38)
- SYNE2 (spectrin repeat containing nuclear envelope protein 2)
- DYRK2 (dual specificity tyrosine phosphorylation regulated kinase 2)
- FAM217B (family with sequence similarity 217 member B)
- IMPAD1 (inositol monophosphatase domain containing 1)
- CAB39 (calcium binding protein 39)
- FBXW7 (F-box and WD repeat domain containing 7)
- CHD2 (chromodomain helicase DNA binding protein 2)
- TMEM184B (transmembrane protein 184B)
- ARMC1 (armadillo repeat containing 1)
- YPEL1 (yippee like 1)
- USP42 (ubiquitin specific peptidase 42)
- YWHAH (tyrosine 3-monooxygenase/tryptophan 5-monooxygenase activation protein eta)
- ZFPM2 (zinc finger protein, FOG family member 2)
- FAM219A (family with sequence similarity 219 member A)
- ATP13A3 (ATPase 13A3)
- NPAS3 (neuronal PAS domain protein 3)
- PHYHIPL (phytanoyl-CoA 2-hydroxylase interacting protein like)
- FAT4 (FAT atypical cadherin 4)
- CACNA2D1 (calcium voltage-gated channel auxiliary subunit alpha2delta 1)
- NSMF (NMDA receptor synaptonuclear signaling and neuronal migration factor)
- HERC2 (HECT and RLD domain containing E3 ubiquitin protein ligase 2)
- SERPINF1 (serpin family F member 1)
- INSIG1 (insulin induced gene 1)
- ROR1 (receptor tyrosine kinase like orphan receptor 1)
- MED26 (mediator complex subunit 26)
- CUL4A (cullin 4A)
- DNM1 (dynamin 1)
- KLF9 (Kruppel like factor 9)
- FSTL4 (follistatin like 4)
- PPP4R3B (protein phosphatase 4 regulatory subunit 3B)
- KCNA2 (potassium voltage-gated channel subfamily A member 2)
- PPP6R2 (protein phosphatase 6, regulatory subunit 2)
- FOXJ2 (forkhead box J2)
- SNRK (SNF related kinase)
- AGFG1 (ArfGAP with FG repeats 1)
- TUBE1 (tubulin epsilon 1)
- AGO1 (argonaute 1, RISC catalytic component)
- AGO4 (argonaute 4, RISC catalytic component)
- ZCCHC10 (zinc finger CCHC-type containing 10)
- PPIP5K2 (diphosphoinositol pentakisphosphate kinase 2)
- TFDP2 (transcription factor Dp-2)
- KIAA0930 (KIAA0930)
- ZCCHC2 (zinc finger CCHC-type containing 2)
- GJC3 (gap junction protein gamma 3)
- GABPB1 (GA binding protein transcription factor beta subunit 1)
- RAB9B (RAB9B, member RAS oncogene family)
- NEDD9 (neural precursor cell expressed, developmentally down-regulated 9)
- SVEP1 (sushi, von Willebrand factor type A, EGF and pentraxin domain containing 1)
- CCSER2 (coiled-coil serine rich protein 2)
- SORBS2 (sorbin and SH3 domain containing 2)
- LOC107049580 (bolA-like protein 1)
- ZNF652 (zinc finger protein 652)
- DCP1A (decapping mRNA 1A)
- PDS5A (PDS5 cohesin associated factor A)
- PCGF3 (polycomb group ring finger 3)
- FEM1A (fem-1 homolog A)
- RNF43 (ring finger protein 43)
- MBNL3 (muscleblind like splicing regulator 3)
- RRAS (related RAS viral (r-ras) oncogene homolog)
- NCOR1 (nuclear receptor corepressor 1)
- TBKBP1 (TBK1 binding protein 1)
- JAKMIP2 (janus kinase and microtubule interacting protein 2)
- CRHR2 (corticotropin releasing hormone receptor 2)
- MCFD2 (multiple coagulation factor deficiency 2)
- TJP2 (tight junction protein 2)
- KLF4 (Kruppel like factor 4)
- OPRL1 (opioid related nociceptin receptor 1)
- NF1 (neurofibromin 1)
- ZBTB44 (zinc finger and BTB domain containing 44)
- CPEB3 (cytoplasmic polyadenylation element binding protein 3)
- LSS (lanosterol synthase (2,3-oxidosqualene-lanosterol cyclase))
- GPR63 (G protein-coupled receptor 63)
- HACD2 (3-hydroxyacyl-CoA dehydratase 2)
- CCNE1 (cyclin E1)
- FERMT2 (fermitin family member 2)
- ZNRF2 (zinc and ring finger 2)
- CNTNAP1 (contactin associated protein 1)
- TFAP2E (transcription factor AP-2 epsilon)
- DNM3 (dynamin 3)
- ANK3 (ankyrin 3)
- PRKG1 (protein kinase, cGMP-dependent, type I)
- SIX5 (SIX homeobox 5)
- SLC9A3 (solute carrier family 9 member A3)
- ADAM23 (ADAM metallopeptidase domain 23)
- GALNT6 (polypeptide N-acetylgalactosaminyltransferase 6)
- SCAF11 (SR-related CTD-associated factor 11)
- MEGF11 (multiple EGF like domains 11)
- ANKRD13C (ankyrin repeat domain 13C)
- CLOCK (clock circadian regulator)
- PAK3 (p21 (RAC1) activated kinase 3)
- SLC35B2 (solute carrier family 35 member B2)
- KIF21A (kinesin family member 21A)
- APBA1 (amyloid beta precursor protein binding family A member 1)
- IARS (isoleucyl-tRNA synthetase)
- MCCC2 (methylcrotonoyl-CoA carboxylase 2)
- PPM1E (protein phosphatase, Mg2+/Mn2+ dependent 1E)
- COPS2 (COP9 signalosome subunit 2)
- CCR7 (C-C motif chemokine receptor 7)
- NADK2 (NAD kinase 2, mitochondrial)

Transcript models since retired from RefSeq, score 80 or more (160):
XM_001235392 XM_003641316 XM_003642212 XM_003643835 XM_004934760 XM_004934761 XM_004935980 XM_004935981 XM_004935987 XM_004937283 XM_004937284 XM_004940617 XM_004943327 XM_004947404 XM_015274672 XM_015275133 XM_015275134 XM_015275135 XM_015275136 XM_015275137 XM_015275138 XM_015275139 XM_015275474 XM_015275797 XM_015275798
XM_015275800 XM_015275834 XM_015275840 XM_015277711 XM_015278245 XM_015278246 XM_015278247 XM_015278248 XM_015278249 XM_015278253 XM_015278254 XM_015278255 XM_015278388 XM_015278509 XM_015278708 XM_015278976 XM_015278977 XM_015278979 XM_015278981 XM_015279402 XM_015279485 XM_015280325 XM_015280480 XM_015281287 XM_015281291
XM_015281295 XM_015281322 XM_015281499 XM_015281719 XM_015281985 XM_015282141 XM_015282378 XM_015282737 XM_015282785 XM_015282790 XM_015282797 XM_015282800 XM_015282801 XM_015282802 XM_015282803 XM_015282804 XM_015282905 XM_015283382 XM_015283456 XM_015283457 XM_015283781 XM_015283984 XM_015284485 XM_015284687 XM_015284688
XM_015284689 XM_015284690 XM_015285273 XM_015285396 XM_015285570 XM_015285571 XM_015285572 XM_015285573 XM_015285574 XM_015285575 XM_015285576 XM_015285577 XM_015285578 XM_015285579 XM_015285580 XM_015285581 XM_015285582 XM_015285583 XM_015285584 XM_015285585 XM_015285587 XM_015285588 XM_015285589 XM_015285591 XM_015285595
XM_015285597 XM_015285598 XM_015285599 XM_015286157 XM_015286389 XM_015286424 XM_015286425 XM_015286426 XM_015286428 XM_015286429 XM_015286430 XM_015286431 XM_015286432 XM_015287498 XM_015287887 XM_015287963 XM_015287971 XM_015287972 XM_015288439 XM_015288456 XM_015288839 XM_015289011 XM_015289372 XM_015289373 XM_015289427
XM_015289428 XM_015289465 XM_015289467 XM_015289468 XM_015289631 XM_015289633 XM_015289634 XM_015289635 XM_015290462 XM_015290631 XM_015290941 XM_015290942 XM_015291594 XM_015291944 XM_015292092 XM_015292235 XM_015292237 XM_015292238 XM_015292240 XM_015292241 XM_015292876 XM_015293481 XM_015293990 XM_015293994 XM_015294047
XM_015296519 XM_015301620 XM_015301814 XM_414804 XM_415936 XM_417506 XM_417574 XM_420182 XM_420892 XM_421333
